Organism: Homo sapiens
Source: GenCC gene-disease validity submissions

Genes (1):
- FLT4 (fms related receptor tyrosine kinase 4): definitive (autosomal dominant, Ambry Genetics); definitive (autosomal dominant, ClinGen) PMID:7724599 PMID:8245783; strong (autosomal dominant, Labcorp Genetics (formerly Invitae)) PMID:10835628 PMID:10856194; definitive (autosomal dominant, G2P) PMID:10835628 PMID:10856194; 1 more

Disease: lymphatic malformation 1
Identifier: MONDO:0007919
